# Decreased Circulating Interleukin-12B Level MP:0008648

Organism: Mus musculus
Source: Enrichr library MGI Mammalian Phenotype Level 4 2024
Set type: genes associated with a phenotype
Resource: http://www.informatics.jax.org/

Genes (9):
- Ifit2 (interferon-induced protein with tetratricopeptide repeats 2)
- Il22 (interleukin 22)
- Irf5 (interferon regulatory factor 5)
- Myd88 (myeloid differentiation primary response gene 88)
- Nlrp3 (NLR family, pyrin domain containing 3)
- Peli1 (pellino 1)
- Ticam1 (TIR domain containing adaptor molecule 1)
- Trpm2 (transient receptor potential cation channel, subfamily M, member 2)
- Unc93b1 (unc-93 homolog B1, TLR signaling regulator)
